dITP diphosphatase activity
Schizosaccharomyces pombe, Gene Ontology annotations

Catalysis of the reaction: dITP + H2O = dIMP + H+ + diphosphate.

Identifier: GO:0035870
Synonyms: 2'-deoxyinosine-5'-triphosphate pyrophosphohydrolase activity; deoxyinosine triphosphate pyrophosphatase activity; dITP pyrophosphatase activity
Parent terms: is a nucleoside triphosphate diphosphatase activity
Aspect: molecular function
Evidence codes: IBA biological aspect of ancestor; IEA electronic annotation; ISO sequence orthology

Genes annotated directly (2):
- dut1 (deoxyuridine 5'-triphosphate nucleotidohydrolase): enables, ISO
- ham1 (nucleoside triphosphatase Ham1): enables, IBA; IEA
